Phenotype: Reduced Acyl-CoA:dihydroxyacetone phosphate acyltransferase activity in cultured fibroblasts
Species: Homo sapiens
Database: Human Phenotype Ontology gene annotations
Description: Activity of acyl-CoA:dihydroxyacetone phosphate acyltransferase below the lower limit of normal in cultured fibroblasts.
Identifier: HP:6000426
Parent terms: is a Abnormal enzyme activity in cultured fibroblasts

Genes with this phenotype in their diseases (1):
- GNPAT (glyceronephosphate O-acyltransferase): rhizomelic chondrodysplasia punctata type 2 (OMIM:222765, 1/1)
